GO2001022 positive regulation of response to dna damage stimulus
Rattus norvegicus, miEAA, miRWalk GO mature

microRNAs (2):
- rno-let-7a-5p
- rno-miR-18a-5p
